Organism: Sus scrofa
Source: Gene Ontology annotations
Aspect: molecular function
Evidence codes: IBA biological aspect of ancestor; IEA electronic annotation; ISS sequence or structural similarity

Genes annotated directly (6):
- AVPR1A: enables, IEA; IBA
- NLRP6 (NLR family pyrin domain containing 6): enables, IBA
- OXTR: enables, IEA; IBA
- AVPR2: enables, IEA; IBA; ISS
- AVPR1B: enables, IEA; IBA
- NPSR1: enables, IEA

GO term: vasopressin receptor activity
Combining with vasopressin to initiate a change in cell activity.
Identifier: GO:0005000
Parent terms: is a G protein-coupled peptide receptor activity
